Organism: Gallus gallus
Source: Gene Ontology annotations
Aspect: molecular function
Evidence codes: IBA biological aspect of ancestor; IEA electronic annotation

Genes annotated directly (1):
- KCNMA1: enables, IBA; IEA

Shown not to apply (1):
- KCNU1: enables, IBA

GO term: large conductance calcium-activated potassium channel activity
Enables the transmembrane transfer of potassium by a channel with a unit conductance of 100 to 220 picoSiemens that opens in response to stimulus by concerted actions of internal calcium ions and membrane potential. Large conductance calcium-activated potassium channels are less sensitive to calcium than are small or intermediate conductance calcium-activated potassium channels. Transport by a channel involves catalysis of facilitated diffusion of a solute (by an energy-independent process) involving passage through a transmembrane aqueous pore or channel, without evidence for a carrier-mediated mechanism.
Identifier: GO:0060072
Synonyms: BK calcium-activated potassium channel activity; BK KCa channel activity; large conductance KCa channel activity
Parent terms: is a calcium-activated potassium channel activity
